Organism: Homo sapiens
Source: ChEA3 tissue library, all tissues
Content: genes co-expressed with the factor in samples of this tissue

Co-expressed genes (300):
SCARF2, SYDE1, FOXL1, CKAP4, ACTN1, LOXL2, CAVIN1, EFEMP2, LOXL1, WNT5B, FN1, TNFRSF12A, EHD2, BDNF, CCND1, CRIM1, GAS6, VASN, ITGB1, COL1A1, KIRREL1, GREM1, NT5E, PXDN, FOXC2,
MXRA8, CREB3L1, FRMD6, VEGFC, NIBAN2, UBE2S, FKBP10, CSPG4, LOX, TRNP1, LGALS1, DRAP1, PPP1R14B, TUBB6, GPC1, MYO1C, TRAM2, P3H3, MYOF, COL6A1, RAB11FIP5, TMEM158, CHPF2, MARCHF4, TIMP2,
ACTN4, EXT1, CD248, SEC61A1, CD151, LMNA, PCDHGB5, COL6A2, FGF5, SHC1, TPM4, FOSL1, NT5DC2, FOXF2, SCAF1, LRRC59, SERPINH1, H2AX, LMNB2, PRRX2, LAMC1, FOXC1, COL6A3, MARVELD1, AKT1S1,
CALU, MYH9, RCN3, GIPC1, PARVA, ZNF503, MYL9, SMTN, ZNF703, CDKN2A, FSTL1, CDC42EP1, LTBP2, SH3BP4, UBE2M, BCAR1, ANKRD52, MRC2, CCN1, FLNA, CAPN2, FZD2, DAPK3, RANGAP1, EMILIN1,
AFAP1, CENPB, ARSJ, MMP14, NDST1, PLOD1, MRGPRF, HDLBP, FBN1, LAYN, GNG12, POFUT2, DKK3, PVR, TAGLN, B4GALT2, TGFB1I1, STC2, COL12A1, PDLIM7, DVL1, CCDC85B, CLIC4, WDR1, ZYX,
GALNT2, PDGFRB, PKM, NID2, IRAK1, SURF4, IFNWP19, SZRD1, LASP1, PHLDA3, PCOLCE, ATAD3A, SLC4A2, TRIP6, SEMA7A, SHB, ADAMTSL1, MICALL1, LARP6, SENP3, EVA1B, KLF16, GALNT10, TPM2, ADAM9,
NACC1, CLMP, ITGA3, RRAS, CAPNS1, PALM2AKAP2, ALYREF, NCLN, KHSRP, PLOD3, ZNF598, TGFBI, CYB5R3, VIM, UAP1, LRRC15, EPHA2, MFGE8, PSMD2, ZNF469, SERPINE1, CYTH3, MICAL2, CALD1, MMP2,
SDF4, GPR176, THBS1, STUB1, CARM1, IGFBP6, TEAD1, TWIST1, RPS6KA4, SCARA3, AP1S1, CSNK1E, EVC, KRTAP2-3, SH3BP5L, ABL1, NGF, APCDD1L, SF3A2, SLC12A4, RIN1, TRIO, DUSP14, ERF, COL5A1,
NR2F2, QSOX1, CCN2, VCL, TOR4A, TRHDE, RHOC, LTBP1, CRTAP, TBX2, UBTD1, SH3GL1, IRS1, JCAD, PTMS, AMOTL2, SRM, RBM42, CHPF, COPZ2, YKT6, KIF7, PXN, CITED2, ARHGEF17,
TWIST2, EIF5A, ITGB5, TMEM184B, TAX1BP3, PDCD1LG2, CHRM2, FLNC, FBXL19, ADGRA2, GALNT5, KDELR2, SPINDOC, FGFRL1, THY1, HNRNPUL1, EIF4G1, GJD3, NELFB, AC090094.1, ARHGAP23, TSPAN4, SELENON, MGAT4B, ICMT,
RAI14, UBE3C, ITGA11, CAV1, HOXB6, TNFRSF10D, U2AF2, ZDHHC8, HMX1, C11orf24, BDKRB1, PIEZO1, LATS2, CTB-50L17.10, TMEM250, CTHRC1, COL4A2, SPARC, CCDC80, SORBS3, PFKP, AP2M1, WIZ, GANAB, FSCN1,
EVA1A, SSR3, SEPTIN11, CCDC86, CCDC9B, ZMYND19, EXT2, ZNF777, BCAR3, PXDC1, CALR, ASPH, YBX1, DDR2, PLIN3, GNB2, IGFBP4, FOXM1, LAMB2, SH2D5, TAOK2, GPX8, CORO1C, TBC1D2, LPAR1

Transcription factor: FOXD1 (forkhead box D1)
